Organism: Homo sapiens
Source: Harmonizome dataset Guide to Pharmacology Chemical Ligands of Receptors
Set type: ligand (chemical)
Association: receptor-ligand (chemical) associations by expert curation
Measurement: association by literature curation

Genes (9):
GABRA1, GABRA2, GABRA3, GABRA4, GABRA5, GABRA6, GABRR1, GABRR2, GABRR3

Gene list: piperidine-4-sulphonic acid
Link: http://www.guidetopharmacology.org/GRAC/LigandDisplayForward?ligandId=4287
